interleukin-10-mediated signaling pathway (GO:0140105)
Homo sapiens, miEAA, GO Annotations indirect mature

microRNAs (31):
hsa-miR-1252-3p, hsa-miR-301a-5p, hsa-miR-335-3p, hsa-miR-5011-5p, hsa-miR-4789-3p, hsa-miR-301b-5p, hsa-miR-3921, hsa-miR-335-5p, hsa-miR-10b-3p, hsa-miR-5702, hsa-miR-5571-3p, hsa-miR-3941, hsa-miR-29a-5p, hsa-miR-3191-5p, hsa-miR-4789-5p, hsa-miR-8485, hsa-miR-3685, hsa-miR-7975, hsa-miR-377-3p, hsa-miR-384, hsa-miR-3662, hsa-miR-937-5p, hsa-miR-362-3p, hsa-miR-138-1-3p, hsa-miR-190a-3p,
hsa-miR-603, hsa-miR-4653-5p, hsa-miR-329-3p, hsa-let-7a-5p, hsa-miR-146a-3p, hsa-miR-3920
